# rough endoplasmic reticulum (GO:0005791)

Organism: Homo sapiens
Source: miEAA, GO Annotations indirect mature

microRNAs (670):
hsa-let-7a-3p, hsa-let-7a-5p, hsa-let-7b-5p, hsa-let-7e-5p, hsa-miR-1-3p, hsa-miR-103a-2-5p, hsa-miR-103a-3p, hsa-miR-106a-5p, hsa-miR-106b-5p, hsa-miR-107, hsa-miR-10b-3p, hsa-miR-1180-3p, hsa-miR-1193, hsa-miR-1205, hsa-miR-122-5p, hsa-miR-1225-3p, hsa-miR-1226-3p, hsa-miR-122b-5p, hsa-miR-1233-3p, hsa-miR-1237-3p, hsa-miR-1238-5p, hsa-miR-124-3p, hsa-miR-124-5p, hsa-miR-1245a, hsa-miR-1247-3p,
hsa-miR-1249-5p, hsa-miR-125a-5p, hsa-miR-125b-1-3p, hsa-miR-125b-5p, hsa-miR-1260b, hsa-miR-1264, hsa-miR-1273c, hsa-miR-1273h-5p, hsa-miR-1275, hsa-miR-1277-5p, hsa-miR-1279, hsa-miR-128-3p, hsa-miR-1285-3p, hsa-miR-1285-5p, hsa-miR-1286, hsa-miR-1289, hsa-miR-129-5p, hsa-miR-1290, hsa-miR-1296-3p, hsa-miR-1301-3p, hsa-miR-1302, hsa-miR-1303, hsa-miR-1304-3p, hsa-miR-1305, hsa-miR-130a-3p,
hsa-miR-130b-3p, hsa-miR-133a-3p, hsa-miR-133b, hsa-miR-142-3p, hsa-miR-143-3p, hsa-miR-143-5p, hsa-miR-1468-3p, hsa-miR-1470, hsa-miR-147a, hsa-miR-148a-3p, hsa-miR-148b-3p, hsa-miR-148b-5p, hsa-miR-149-3p, hsa-miR-149-5p, hsa-miR-150-5p, hsa-miR-151a-5p, hsa-miR-152-3p, hsa-miR-153-5p, hsa-miR-1537-3p, hsa-miR-155-5p, hsa-miR-1587, hsa-miR-15a-3p, hsa-miR-15a-5p, hsa-miR-15b-5p, hsa-miR-16-5p,
hsa-miR-17-3p, hsa-miR-17-5p, hsa-miR-181a-5p, hsa-miR-181b-2-3p, hsa-miR-181b-3p, hsa-miR-181b-5p, hsa-miR-181c-3p, hsa-miR-181c-5p, hsa-miR-181d-5p, hsa-miR-1827, hsa-miR-183-5p, hsa-miR-184, hsa-miR-185-3p, hsa-miR-185-5p, hsa-miR-186-5p, hsa-miR-187-5p, hsa-miR-18a-3p, hsa-miR-190a-3p, hsa-miR-1911-5p, hsa-miR-1913, hsa-miR-192-5p, hsa-miR-193b-3p, hsa-miR-193b-5p, hsa-miR-195-5p, hsa-miR-197-3p,
hsa-miR-1972, hsa-miR-1976, hsa-miR-199a-3p, hsa-miR-199b-3p, hsa-miR-19a-3p, hsa-miR-19b-3p, hsa-miR-203a-3p, hsa-miR-204-5p, hsa-miR-20a-5p, hsa-miR-20b-5p, hsa-miR-21-5p, hsa-miR-210-5p, hsa-miR-211-5p, hsa-miR-2115-3p, hsa-miR-2117, hsa-miR-215-5p, hsa-miR-216a-3p, hsa-miR-217-5p, hsa-miR-218-5p, hsa-miR-221-3p, hsa-miR-222-3p, hsa-miR-223-5p, hsa-miR-2276-3p, hsa-miR-2392, hsa-miR-23a-3p,
hsa-miR-23a-5p, hsa-miR-23b-5p, hsa-miR-24-3p, hsa-miR-25-5p, hsa-miR-2682-3p, hsa-miR-26a-5p, hsa-miR-26b-5p, hsa-miR-27a-3p, hsa-miR-27b-3p, hsa-miR-27b-5p, hsa-miR-296-3p, hsa-miR-297, hsa-miR-29a-3p, hsa-miR-29b-3p, hsa-miR-29c-3p, hsa-miR-301a-3p, hsa-miR-301b-3p, hsa-miR-302a-3p, hsa-miR-302a-5p, hsa-miR-302b-3p, hsa-miR-302c-3p, hsa-miR-302d-3p, hsa-miR-302e, hsa-miR-3065-3p, hsa-miR-30a-5p,
hsa-miR-30b-3p, hsa-miR-30b-5p, hsa-miR-30c-5p, hsa-miR-3116, hsa-miR-3117-5p, hsa-miR-3120-3p, hsa-miR-3129-3p, hsa-miR-3129-5p, hsa-miR-3135b, hsa-miR-3136-5p, hsa-miR-3144-5p, hsa-miR-3149, hsa-miR-3159, hsa-miR-3163, hsa-miR-3168, hsa-miR-3169, hsa-miR-3170, hsa-miR-3176, hsa-miR-3179, hsa-miR-3184-3p, hsa-miR-3185, hsa-miR-3187-3p, hsa-miR-3187-5p, hsa-miR-3190-3p, hsa-miR-3191-3p,
hsa-miR-3192-5p, hsa-miR-3194-5p, hsa-miR-3198, hsa-miR-3202, hsa-miR-320a-3p, hsa-miR-323b-3p, hsa-miR-324-3p, hsa-miR-324-5p, hsa-miR-326, hsa-miR-328-3p, hsa-miR-330-3p, hsa-miR-330-5p, hsa-miR-335-3p, hsa-miR-335-5p, hsa-miR-338-3p, hsa-miR-33a-3p, hsa-miR-340-3p, hsa-miR-34a-5p, hsa-miR-3529-3p, hsa-miR-3611, hsa-miR-3613-3p, hsa-miR-3620-5p, hsa-miR-363-5p, hsa-miR-3652, hsa-miR-3658,
hsa-miR-3659, hsa-miR-3662, hsa-miR-3663-5p, hsa-miR-3666, hsa-miR-3671, hsa-miR-3672, hsa-miR-3680-3p, hsa-miR-3680-5p, hsa-miR-3681-3p, hsa-miR-3683, hsa-miR-3686, hsa-miR-3689a-3p, hsa-miR-3689b-3p, hsa-miR-3689c, hsa-miR-3689d, hsa-miR-369-3p, hsa-miR-3691-3p, hsa-miR-3692-3p, hsa-miR-370-3p, hsa-miR-3713, hsa-miR-372-3p, hsa-miR-373-3p, hsa-miR-374c-5p, hsa-miR-375-3p, hsa-miR-378a-5p,
hsa-miR-378g, hsa-miR-383-3p, hsa-miR-383-5p, hsa-miR-384, hsa-miR-3909, hsa-miR-3913-3p, hsa-miR-3922-3p, hsa-miR-3922-5p, hsa-miR-3924, hsa-miR-3927-3p, hsa-miR-3929, hsa-miR-3935, hsa-miR-3936, hsa-miR-3940-5p, hsa-miR-3942-3p, hsa-miR-3942-5p, hsa-miR-3945, hsa-miR-3977, hsa-miR-3978, hsa-miR-409-3p, hsa-miR-409-5p, hsa-miR-423-3p, hsa-miR-423-5p, hsa-miR-4253, hsa-miR-4254,
hsa-miR-4255, hsa-miR-4262, hsa-miR-4263, hsa-miR-4271, hsa-miR-4273, hsa-miR-4279, hsa-miR-4284, hsa-miR-4287, hsa-miR-4294, hsa-miR-4295, hsa-miR-4298, hsa-miR-4303, hsa-miR-4306, hsa-miR-4307, hsa-miR-4309, hsa-miR-4311, hsa-miR-4313, hsa-miR-432-3p, hsa-miR-4324, hsa-miR-4327, hsa-miR-4329, hsa-miR-4418, hsa-miR-4420, hsa-miR-4422, hsa-miR-4423-5p,
hsa-miR-4426, hsa-miR-4430, hsa-miR-4435, hsa-miR-4436a, hsa-miR-4436b-5p, hsa-miR-4438, hsa-miR-4439, hsa-miR-4446-5p, hsa-miR-4447, hsa-miR-4455, hsa-miR-4469, hsa-miR-4472, hsa-miR-4473, hsa-miR-4476, hsa-miR-4478, hsa-miR-4481, hsa-miR-4485-5p, hsa-miR-4486, hsa-miR-4491, hsa-miR-4492, hsa-miR-4498, hsa-miR-4505, hsa-miR-4507, hsa-miR-450a-5p, hsa-miR-450b-5p,
hsa-miR-4513, hsa-miR-4519, hsa-miR-451a, hsa-miR-452-5p, hsa-miR-4525, hsa-miR-4533, hsa-miR-4534, hsa-miR-454-3p, hsa-miR-455-3p, hsa-miR-4635, hsa-miR-4639-5p, hsa-miR-4640-5p, hsa-miR-4644, hsa-miR-4647, hsa-miR-4648, hsa-miR-4649-3p, hsa-miR-4650-5p, hsa-miR-4651, hsa-miR-4652-5p, hsa-miR-4656, hsa-miR-4657, hsa-miR-4662a-5p, hsa-miR-4662b, hsa-miR-4665-5p, hsa-miR-4667-3p,
hsa-miR-4668-5p, hsa-miR-4671-3p, hsa-miR-4675, hsa-miR-4676-3p, hsa-miR-4676-5p, hsa-miR-4677-5p, hsa-miR-4682, hsa-miR-4685-3p, hsa-miR-4688, hsa-miR-4693-3p, hsa-miR-4694-3p, hsa-miR-4696, hsa-miR-4701-5p, hsa-miR-4703-5p, hsa-miR-4708-5p, hsa-miR-4716-5p, hsa-miR-4722-3p, hsa-miR-4722-5p, hsa-miR-4723-5p, hsa-miR-4725-3p, hsa-miR-4726-5p, hsa-miR-4727-3p, hsa-miR-4728-5p, hsa-miR-4731-5p, hsa-miR-4733-5p,
hsa-miR-4735-5p, hsa-miR-4736, hsa-miR-4740-3p, hsa-miR-4741, hsa-miR-4745-5p, hsa-miR-4746-3p, hsa-miR-4747-5p, hsa-miR-4753-3p, hsa-miR-4753-5p, hsa-miR-4755-3p, hsa-miR-4755-5p, hsa-miR-4757-5p, hsa-miR-4758-5p, hsa-miR-4761-5p, hsa-miR-4762-3p, hsa-miR-4768-3p, hsa-miR-4770, hsa-miR-4772-3p, hsa-miR-4772-5p, hsa-miR-4775, hsa-miR-4781-3p, hsa-miR-4793-5p, hsa-miR-483-5p, hsa-miR-484, hsa-miR-485-5p,
hsa-miR-486-3p, hsa-miR-487a-5p, hsa-miR-487b-5p, hsa-miR-489-3p, hsa-miR-491-5p, hsa-miR-496, hsa-miR-497-3p, hsa-miR-4999-3p, hsa-miR-499b-5p, hsa-miR-5000-3p, hsa-miR-5000-5p, hsa-miR-5001-5p, hsa-miR-5002-5p, hsa-miR-5006-3p, hsa-miR-5007-3p, hsa-miR-501-3p, hsa-miR-501-5p, hsa-miR-5010-3p, hsa-miR-5010-5p, hsa-miR-5011-5p, hsa-miR-502-3p, hsa-miR-504-3p, hsa-miR-507, hsa-miR-5089-3p, hsa-miR-5089-5p,
hsa-miR-509-3-5p, hsa-miR-509-5p, hsa-miR-5093, hsa-miR-5100, hsa-miR-511-3p, hsa-miR-512-3p, hsa-miR-513a-5p, hsa-miR-513b-3p, hsa-miR-516a-5p, hsa-miR-517-5p, hsa-miR-5189-3p, hsa-miR-5189-5p, hsa-miR-518a-5p, hsa-miR-5192, hsa-miR-5196-3p, hsa-miR-5196-5p, hsa-miR-5197-5p, hsa-miR-519d-3p, hsa-miR-520a-3p, hsa-miR-520b-3p, hsa-miR-520c-3p, hsa-miR-520d-3p, hsa-miR-520d-5p, hsa-miR-520e-3p, hsa-miR-524-5p,
hsa-miR-526b-3p, hsa-miR-527, hsa-miR-544a, hsa-miR-544b, hsa-miR-548a-3p, hsa-miR-548ac, hsa-miR-548ae-3p, hsa-miR-548ah-3p, hsa-miR-548aj-3p, hsa-miR-548aj-5p, hsa-miR-548am-3p, hsa-miR-548ao-5p, hsa-miR-548aq-3p, hsa-miR-548ar-3p, hsa-miR-548at-3p, hsa-miR-548at-5p, hsa-miR-548aw, hsa-miR-548ax, hsa-miR-548ay-3p, hsa-miR-548az-3p, hsa-miR-548az-5p, hsa-miR-548bb-3p, hsa-miR-548c-3p, hsa-miR-548d-3p, hsa-miR-548e-3p,
hsa-miR-548f-3p, hsa-miR-548f-5p, hsa-miR-548g-3p, hsa-miR-548g-5p, hsa-miR-548h-3p, hsa-miR-548j-3p, hsa-miR-548n, hsa-miR-548s, hsa-miR-548t-5p, hsa-miR-548v, hsa-miR-548x-3p, hsa-miR-548x-5p, hsa-miR-548z, hsa-miR-551b-5p, hsa-miR-552-3p, hsa-miR-557, hsa-miR-5571-3p, hsa-miR-5582-3p, hsa-miR-5583-5p, hsa-miR-5584-3p, hsa-miR-5584-5p, hsa-miR-5589-3p, hsa-miR-5589-5p, hsa-miR-562, hsa-miR-567,
hsa-miR-568, hsa-miR-5680, hsa-miR-5693, hsa-miR-5695, hsa-miR-5697, hsa-miR-5698, hsa-miR-574-5p, hsa-miR-575, hsa-miR-576-5p, hsa-miR-577, hsa-miR-5787, hsa-miR-588, hsa-miR-590-3p, hsa-miR-605-5p, hsa-miR-607, hsa-miR-6077, hsa-miR-608, hsa-miR-6083, hsa-miR-6085, hsa-miR-6088, hsa-miR-612, hsa-miR-6131, hsa-miR-615-3p, hsa-miR-617, hsa-miR-619-3p,
hsa-miR-619-5p, hsa-miR-623, hsa-miR-624-5p, hsa-miR-625-5p, hsa-miR-628-3p, hsa-miR-628-5p, hsa-miR-635, hsa-miR-637, hsa-miR-640, hsa-miR-6499-3p, hsa-miR-6501-5p, hsa-miR-6504-3p, hsa-miR-6506-5p, hsa-miR-6508-3p, hsa-miR-6508-5p, hsa-miR-6509-3p, hsa-miR-651-3p, hsa-miR-651-5p, hsa-miR-6511b-5p, hsa-miR-6514-5p, hsa-miR-6515-5p, hsa-miR-6516-5p, hsa-miR-652-3p, hsa-miR-653-3p, hsa-miR-655-3p,
hsa-miR-657, hsa-miR-660-3p, hsa-miR-661, hsa-miR-664a-3p, hsa-miR-665, hsa-miR-6721-5p, hsa-miR-6722-5p, hsa-miR-6727-3p, hsa-miR-6729-3p, hsa-miR-6730-5p, hsa-miR-6732-5p, hsa-miR-6739-3p, hsa-miR-6743-5p, hsa-miR-6744-3p, hsa-miR-6745, hsa-miR-6747-3p, hsa-miR-6752-3p, hsa-miR-6752-5p, hsa-miR-6756-5p, hsa-miR-6758-5p, hsa-miR-676-5p, hsa-miR-6761-5p, hsa-miR-6766-5p, hsa-miR-6768-5p, hsa-miR-6769a-3p,
hsa-miR-6774-5p, hsa-miR-6777-3p, hsa-miR-6778-3p, hsa-miR-6779-5p, hsa-miR-6780a-3p, hsa-miR-6780a-5p, hsa-miR-6780b-3p, hsa-miR-6780b-5p, hsa-miR-6781-3p, hsa-miR-6785-5p, hsa-miR-6790-3p, hsa-miR-6797-5p, hsa-miR-6799-5p, hsa-miR-6801-3p, hsa-miR-6804-5p, hsa-miR-6807-3p, hsa-miR-6807-5p, hsa-miR-6808-5p, hsa-miR-6809-3p, hsa-miR-6809-5p, hsa-miR-6810-3p, hsa-miR-6810-5p, hsa-miR-6811-5p, hsa-miR-6813-5p, hsa-miR-6814-5p,
hsa-miR-6818-5p, hsa-miR-6821-3p, hsa-miR-6822-3p, hsa-miR-6827-3p, hsa-miR-6828-5p, hsa-miR-6829-5p, hsa-miR-6830-5p, hsa-miR-6831-5p, hsa-miR-6832-3p, hsa-miR-6833-5p, hsa-miR-6835-3p, hsa-miR-6839-3p, hsa-miR-6842-5p, hsa-miR-6843-3p, hsa-miR-6848-3p, hsa-miR-6851-5p, hsa-miR-6852-3p, hsa-miR-6855-3p, hsa-miR-6855-5p, hsa-miR-6856-5p, hsa-miR-6857-3p, hsa-miR-6858-3p, hsa-miR-6860, hsa-miR-6862-5p, hsa-miR-6864-3p,
hsa-miR-6866-5p, hsa-miR-6867-3p, hsa-miR-6867-5p, hsa-miR-6869-5p, hsa-miR-6870-5p, hsa-miR-6872-3p, hsa-miR-6873-5p, hsa-miR-6874-3p, hsa-miR-6876-5p, hsa-miR-6878-3p, hsa-miR-6880-5p, hsa-miR-6883-5p, hsa-miR-6884-5p, hsa-miR-6886-3p, hsa-miR-6890-3p, hsa-miR-6892-5p, hsa-miR-6893-3p, hsa-miR-6893-5p, hsa-miR-6894-5p, hsa-miR-7-5p, hsa-miR-7106-5p, hsa-miR-7110-5p, hsa-miR-7111-5p, hsa-miR-7113-3p, hsa-miR-7151-3p,
hsa-miR-7154-3p, hsa-miR-7155-5p, hsa-miR-7156-5p, hsa-miR-7158-5p, hsa-miR-7160-5p, hsa-miR-744-3p, hsa-miR-744-5p, hsa-miR-760, hsa-miR-762, hsa-miR-764, hsa-miR-765, hsa-miR-766-3p, hsa-miR-766-5p, hsa-miR-767-5p, hsa-miR-769-5p, hsa-miR-7844-5p, hsa-miR-7847-3p, hsa-miR-7851-3p, hsa-miR-7856-5p, hsa-miR-7975, hsa-miR-7976, hsa-miR-7977, hsa-miR-8055, hsa-miR-8057, hsa-miR-8067,
hsa-miR-8070, hsa-miR-8077, hsa-miR-8079, hsa-miR-8081, hsa-miR-8082, hsa-miR-873-3p, hsa-miR-873-5p, hsa-miR-877-3p, hsa-miR-877-5p, hsa-miR-892c-3p, hsa-miR-9-5p, hsa-miR-92a-2-5p, hsa-miR-92a-3p, hsa-miR-92b-5p, hsa-miR-93-5p, hsa-miR-935, hsa-miR-938, hsa-miR-940, hsa-miR-95-5p, hsa-miR-99b-3p
